# ISM1

Organism: Homo sapiens
Source: miEAA, NPInter mature

microRNAs (15):
- hsa-miR-1236-3p
- hsa-miR-130a-3p
- hsa-miR-130b-3p
- hsa-miR-197-3p
- hsa-miR-211-5p
- hsa-miR-223-3p
- hsa-miR-224-3p
- hsa-miR-23a-3p
- hsa-miR-23b-3p
- hsa-miR-23c
- hsa-miR-3149
- hsa-miR-508-3p
- hsa-miR-520a-3p
- hsa-miR-525-3p
- hsa-miR-579-3p
